positive regulation of protein catabolic process in the vacuole
Candida parapsilosis CDC317, Gene Ontology annotations

Any process that activates or increases the frequency, rate or extent of protein catabolic process in the vacuole.

Identifier: GO:1904352
Synonyms: up regulation of protein catabolic process in the vacuole; up-regulation of protein catabolic process in the vacuole; upregulation of protein catabolic process in the vacuole
Parent terms: is a positive regulation of protein catabolic process; is a regulation of protein catabolic process in the vacuole
Regulates: positively regulates protein catabolic process in the vacuole
Aspect: biological process
Evidence codes: IEA electronic annotation

Genes annotated directly (1):
- TRY3 (Try3p): acts upstream of or within, IEA
